# positive regulation of cellular senescence

Organism: Mus musculus
Source: Gene Ontology annotations
Aspect: biological process
Evidence codes: IDA direct assay; IEA electronic annotation; IGI genetic interaction; IMP mutant phenotype; ISO sequence orthology; ISS sequence or structural similarity

Any process that activates or increases the frequency, rate or extent of cellular senescence.

Genes annotated directly (10):
- Abi3 (ABI family member 3): involved in, ISS (part of defense response to tumor cell); IEA; ISO
- Cgas (cyclic GMP-AMP synthase): involved in, IDA PMID:28759028
- Ilk (integrin linked kinase): involved in, ISO
- Kras (Kras proto-oncogene, GTPase): involved in, ISO
- Morc3 (microrchidia 3): acts upstream of or within, ISO PMID:17332504
- Mtor (mechanistic target of rapamycin kinase): involved in, ISO
- Pawr (pro-apoptotic WT1 regulator): involved in, IMP (occurs in fibroblast of cardiac tissue) PMID:25472717
- Sirt1 (sirtuin 1): involved in, ISS; IEA; ISO
- Sirt6 (sirtuin 6): acts upstream of or within, ISO
- Trp53 (transformation related protein 53): acts upstream of or within, IGI with Pot1b PMID:17053789 | involved in, IMP PMID:10562313; IEA; ISO

Genes annotated directly: involved in, IEA; ISO (4):
Arg2, B2m, Eef1e1, Ypel3

Identifier: GO:2000774
Parent terms: is a positive regulation of cellular process; is a regulation of cellular senescence
Regulates: positively regulates cellular senescence
